Organism: Danio rerio
Source: Gene Ontology annotations
Aspect: biological process
Evidence codes: IBA biological aspect of ancestor

Genes annotated directly (1):
- zmp:0000001127 (zmp:0000001127): involved in, IBA

GO term: interleukin-12-mediated signaling pathway
The series of molecular signals initiated by interleukin-12 binding to its receptor on the surface of a target cell, and ending with the regulation of a downstream cellular process, e.g. transcription.
Identifier: GO:0035722
Synonyms: IL-12-mediated signaling pathway; interleukin-12-mediated signalling pathway
Parent terms: is a cytokine-mediated signaling pathway; part of cellular response to interleukin-12
